microRNA set: methylglyoxal catabolic process to lactate (GO:0061727)
Species: Homo sapiens
Database: miEAA, GO Annotations indirect mature

microRNAs (12):
hsa-miR-135b-3p, hsa-miR-203a-3p, hsa-miR-222-3p, hsa-miR-26b-5p, hsa-miR-3674, hsa-miR-3929, hsa-miR-4438, hsa-miR-4478, hsa-miR-5680, hsa-miR-6806-5p, hsa-miR-92a-3p, hsa-miR-92b-3p
